microRNA set: FRMPD3
Species: Homo sapiens
Database: miEAA, miRTarBase mature

microRNAs (18):
hsa-miR-1910-3p, hsa-miR-197-3p, hsa-miR-2355-5p, hsa-miR-3166, hsa-miR-323a-5p, hsa-miR-335-3p, hsa-miR-3688-5p, hsa-miR-4514, hsa-miR-4645-5p, hsa-miR-4673, hsa-miR-4692, hsa-miR-603, hsa-miR-6511a-3p, hsa-miR-6511a-5p, hsa-miR-6511b-3p, hsa-miR-8485, hsa-miR-876-3p, hsa-miR-885-3p
